microRNA set: GO0048146 positive regulation of fibroblast proliferation
Species: Homo sapiens
Database: miEAA, miRWalk GO mature

microRNAs (142):
hsa-let-7a-5p, hsa-let-7b, hsa-let-7b-5p, hsa-let-7c, hsa-let-7c-5p, hsa-let-7d-5p, hsa-let-7e, hsa-let-7e-5p, hsa-let-7f-5p, hsa-let-7g-5p, hsa-miR-1-3p, hsa-miR-101-3p, hsa-miR-103a-3p, hsa-miR-106a-5p, hsa-miR-106b-3p, hsa-miR-106b-5p, hsa-miR-107, hsa-miR-10a-5p, hsa-miR-10b-5p, hsa-miR-122-5p, hsa-miR-1229-3p, hsa-miR-124-3p, hsa-miR-125a-5p, hsa-miR-125b-5p, hsa-miR-126-3p,
hsa-miR-1260b, hsa-miR-128-3p, hsa-miR-129-5p, hsa-miR-1303, hsa-miR-130b-3p, hsa-miR-132-3p, hsa-miR-133a-3p, hsa-miR-133b, hsa-miR-135a-5p, hsa-miR-137-3p, hsa-miR-140-5p, hsa-miR-145-5p, hsa-miR-146a-5p, hsa-miR-146b-3p, hsa-miR-146b-5p, hsa-miR-148b-3p, hsa-miR-149-3p, hsa-miR-149-5p, hsa-miR-155-5p, hsa-miR-15a-5p, hsa-miR-15b-5p, hsa-miR-16-5p, hsa-miR-17-5p, hsa-miR-181a-5p, hsa-miR-181b-5p,
hsa-miR-182-5p, hsa-miR-183-5p, hsa-miR-185-5p, hsa-miR-186-5p, hsa-miR-191-5p, hsa-miR-193b-3p, hsa-miR-194-5p, hsa-miR-195-5p, hsa-miR-200b-3p, hsa-miR-200c-3p, hsa-miR-203a-3p, hsa-miR-205-5p, hsa-miR-208a-3p, hsa-miR-208b-3p, hsa-miR-20a-5p, hsa-miR-20b-5p, hsa-miR-21-5p, hsa-miR-218-5p, hsa-miR-22-3p, hsa-miR-223-3p, hsa-miR-23b-3p, hsa-miR-24-3p, hsa-miR-25-3p, hsa-miR-26a-5p, hsa-miR-26b-5p,
hsa-miR-27a-3p, hsa-miR-28-5p, hsa-miR-298, hsa-miR-299-5p, hsa-miR-29a-3p, hsa-miR-29b-3p, hsa-miR-29c-3p, hsa-miR-301b-3p, hsa-miR-302a-3p, hsa-miR-302b-3p, hsa-miR-30a-3p, hsa-miR-30a-5p, hsa-miR-320a-3p, hsa-miR-320b, hsa-miR-330-3p, hsa-miR-331-3p, hsa-miR-335-5p, hsa-miR-33a-5p, hsa-miR-342-3p, hsa-miR-345-5p, hsa-miR-346, hsa-miR-34a-5p, hsa-miR-34b-3p, hsa-miR-34b-5p, hsa-miR-34c-5p,
hsa-miR-362-3p, hsa-miR-363-3p, hsa-miR-372-3p, hsa-miR-375-3p, hsa-miR-378a-3p, hsa-miR-423-3p, hsa-miR-423-5p, hsa-miR-424-5p, hsa-miR-429, hsa-miR-449a, hsa-miR-449b-5p, hsa-miR-449c-5p, hsa-miR-451a, hsa-miR-484, hsa-miR-503-5p, hsa-miR-505-5p, hsa-miR-515-3p, hsa-miR-519a-3p, hsa-miR-519b-3p, hsa-miR-519c-3p, hsa-miR-519d-3p, hsa-miR-519e-3p, hsa-miR-520a-3p, hsa-miR-520b-3p, hsa-miR-520h,
hsa-miR-542-5p, hsa-miR-572, hsa-miR-615-3p, hsa-miR-639, hsa-miR-654-3p, hsa-miR-657, hsa-miR-7-5p, hsa-miR-708-5p, hsa-miR-744-5p, hsa-miR-766-3p, hsa-miR-769-5p, hsa-miR-92a-3p, hsa-miR-93-5p, hsa-miR-942-5p, hsa-miR-96-5p, hsa-miR-98-5p, hsa-miR-99a-5p
